Organism: Rattus norvegicus
Source: Gene Ontology annotations
Aspect: biological process
Evidence codes: IEA electronic annotation; ISO sequence orthology

Genes annotated directly (2):
- Lig4 (DNA ligase 4): involved in, ISO
- Shcbp1l (SHC binding and spindle associated 1 like): involved in, IEA; ISO

Further genes annotated to more specific terms (98):
Actl6a, Actr5, Actr8, Ankrd66, Atm, Atr, Atrx, Aurkb, Bub1, C1h11orf98, Cct2, Cct3, Cct4, Cct5, Cct6a, Cct7, Cct8, Cdk1, Cdk2, Ctnnb1, Ddx11, Dhx36, Dkc1, Ercc1, Fbxo4,
Fen1, Gch1, Gnl3, Hnrnpa1, Hnrnpa2b1, Hnrnpd, Ino80, Ino80b, Ino80c, Ino80d, Kat5, Klf4, Macroh2a1, Mad1l1, Mad2l1bp, Map2k7, Map3k4, Mapk1, Mapk15, Mapk3, Mapkapk5, Mcrs1, Mre11, Myc, Nabp2,
Naf1, Nbn, Ncapd2, Ncapg, Ncaph, Nek2, Nek7, Nfrkb, Nsmce2, Numa1, Nvl, Parn, Pkib, Pml, Pnkp, Pot1, Ppp1r10, Prap1, Prkcq, Ptges3, Rad21, Rad50, Rtel1, Ruvbl1, Ruvbl2,
Sfpq, Sgo2, Sirt6, Ska1, Ska3, Slf1, Slf2, Slx1b, Slx4, Smc2, Smc4, Smc5, Tal1, Tcp1, Terc, Terf2, Tfpt, Tnks, Tnks2, Tpr, Uchl5, Wrap53, Yy1

GO term: positive regulation of chromosome organization
Any process that activates or increases the frequency, rate or extent of chromosome organization.
Identifier: GO:2001252
Synonyms: positive regulation of chromosome organisation
Parent terms: is a positive regulation of organelle organization; is a regulation of chromosome organization
Regulates: positively regulates chromosome organization
Child terms with annotated genes: positive regulation of telomere maintenance (70); positive regulation of sister chromatid cohesion (12); positive regulation of mitotic sister chromatid segregation (9); positive regulation of chromatin organization (3); positive regulation of chromosome condensation (5)
